familial episodic pain syndrome 2
Drosophila melanogaster, Alliance of Genome Resources disease annotations

A familial episodic pain syndrome characterized by adult-onset of paroxysmal pain mainly affecting the distal lower extremities that has material basis in heterozygous mutation in the SCN10A gene on chromosome 3p22.

Identifier: DOID:0111730
Synonyms: FEPS2
Parent terms: is a autosomal dominant disease; is a familial episodic pain syndrome
Evidence codes: IEA electronic annotation

Associated genes (1):
- para (paralytic): implicated via orthology, IEA based on SCN10A (Hsa)
